microRNA set: ATR
Species: Homo sapiens
Database: miEAA, miRTarBase mature

microRNAs (4):
hsa-let-7f-5p, hsa-miR-185-5p, hsa-miR-218-5p, hsa-miR-383-5p
